Gene list: PMC7616986-EMS181817-supplement-Supplemenatry_tables.pdf-575-REPIN1_REPIN1
Species: Homo sapiens
Database: Harmonizome dataset Rummagene Transcription Factor Associations 2026
Study: PMC7616986
Set type: transcription factor
Association: gene-transcription factor associations from automated text-mining of biomedical literature
Measurement: association by text-mining

Genes (29):
AIMP2 AK2 ARL2 ATP5PF BIRC5 COPS5 DDX39A ECHS1 FIBP GMPS GNL3 HDDC2 HDHD5 HIKESHI HSP90AA1 MAD2L1 MEST METTL5 NOP16 PDCD6 PDSS1 PRPF31 PRPF40A PSMD14 SAE1
SDHAF3 SLC25A39 SMARCB1 SRSF9
